glycine receptor clustering
Mus musculus, Gene Ontology annotations

The receptor clustering process in which glycine receptors are localized to distinct domains in the cell membrane.

Identifier: GO:0072579
Parent terms: is a neurotransmitter-gated ion channel clustering; part of postsynaptic membrane organization
Aspect: biological process
Evidence codes: IBA biological aspect of ancestor; IMP mutant phenotype

Genes annotated directly (1):
- Gphn (gephyrin): acts upstream of or within, IMP (occurs in motor neuron; occurs in spinal cord) PMID:9812897 | involved in, IBA
